CEBPZ (CCAAT enhancer binding protein zeta)
Homo sapiens, ChEA3 tissue library, heart

Content: genes co-expressed with the factor in samples of this tissue

Co-expressed genes (300):
SIRT1, MTA3, ZNF589, TERF1, ZNF649, PAK1, NMU, DRAXIN, HSP90AB1, VASH2, TMEM64, CHEK2, SYT6, PTMA, WDR75, NAT10, USP44, ZNF613, ZNF398, PMAIP1, TOP1MT, SOX2, MAP7, BRIX1, CNMD,
GLDC, CCNC, TXLNG, HAUS6, SALL2, ABHD17B, KDM2B, RCC2, ZNF786, FRAT2, CLN8, MTF2, NCAPG2, CRIPTO3, PIPOX, SEPHS1, TTYH1, DSCC1, MAD2L2, ZDHHC22, FOXH1, GTPBP4, LSG1, LEFTY1, TMEM125,
TTF2, NOLC1, UTP18, KCNG3, LARS1, GABRQ, CCT4, CCT5, CRIPTO, CNOT10, FOXI3, CD24, UTF1, SENP2, ORC1, GART, TERT, LHFPL4, CAMKV, FCHO1, PAK1IP1, CFAP95, GALNT3, SYN3, TFAM,
PPAT, NFE2L3, KIF2C, RASAL1, PHC1, MT1G, RND2, ZNF146, WDR43, AP1M2, PDZD4, FGF19, EXOSC9, NUP35, GTF3C3, NUDT10, POU5F1, GPRASP3, RSL1D1, NLE1, PIF1, ARHGEF19, HNRNPC, TSGA10IP, L1TD1,
CLNS1A, NET1, ALPG, RP11-240B13.2, ECEL1P1, SEMA6A, CENPH, BICD1, VRTN, DCAF13, FOXA3, FLVCR1, UNG, KIF5A, ZNF296, PCSK9, GUCA1A, SET, RIOK2, POLR3D, PDCD11, KRTCAP3, NSUN7, EXOSC3, SF3A3,
PWWP2A, SRPK1, NVL, PHF21B, ABRACL, RRP1B, UMPS, LTA4H, NPM1, NDC1, RMP64, CBLC, SINHCAF, YEATS4, LONRF1, MEIOB, SMC6, GRTP1, MAK16, NUP205, EPHA1, GPC4, SLC7A3, POLR1B, VSIG10,
PLAAT5, HRH3, CKMT1B, GNG4, ECEL1, DPPA2, DNMT3B, PLP1, GDPD2, UNC13A, NLRP7, RPL39L, FA2H, ESRP2, EXOC2, SMPDL3B, NELL2, NOB1, NKX1-2, SSRP1, TAF5, EPHX3, HTR1D, TFAP2C, TESMIN,
CALB1, NUDCD1, PIMREG, RPRM, PARN, GPBP1, HES3, SNX5, CARMIL2, ZNF195, SULT4A1, LARGE2, KNOP1, SAE1, TFAP4, UBE2K, HACL1, SRSF7, COA7, SKA3, EXOSC2, CARMIL3, PNPLA5, RHOV, CRYBG2,
NIFK, ZFP42, IWS1, FBXO45, MREG, LYAR, PFAS, RBPJ, NUP88, PRPF40A, CWC22, NPM3, NLN, CCT8, NANOGP8, ZNF525, NHEJ1, CREB3L4, DPY30, COPG2, CENPV, NLRP2, XRN2, NIP7, GPR160,
KDF1, TDP1, PTPRZ1, DNAJC2, FGFR4, B3GALT5, PELI1, CNOT9, SLC25A13, HMGB3, EXOSC7, USP9X, CENPU, AUNIP, WDR70, GABPB1, RBFOX3, IDO1, DIAPH2, GMPS, CKS1B, MRPL3, KLK8, SPAG5, PRKCG,
MIS18A, TKT, ZFP82, ZNF202, ZNF614, GEMIN2, NCAPD3, CRABP1, ZIK1, ENOPH1, SELENOV, ZNF551, RPS6, MSH6, POLR1G, NGDN, MCM6, RNASEH2A, CAD, HNRNPF, POC1A, ZNF101, TOPORS, YARS2, AEN,
BAG4, PAICS, BOD1, GEMIN5, ETV4, PRPF4, GABRA3, BCCIP, RUVBL1, FOXB1, NOC3L, PIM2, MFSD6L, SALL3, CKMT1A, PSIP1, ZNF836, MASTL, MAPKAPK5, CDCA5, MPHOSPH10, GGCT, PHF20, UTP15, ZMYND8
